Organism: Homo sapiens
Source: Enrichr library PhenGenI Association 2021
Set type: genes mapped to variants associated with a trait
Resource: https://www.ncbi.nlm.nih.gov/gap/phegeni

Genes (233):
ABHD12B, ACKR1, ADAM29, ADAMTS15, ADAMTSL1, ADARB2, ADPGK, AFF3, AHRR, ALKAL2, ALS2CL, ANKRD44, ANKRD44-IT1, APELA, APOOP5, ARHGEF38, ARL2BPP2, ARRDC4, ATP5F1EP1, AVEN, BBX, BMF, BRINP2, BRMS1L, C10orf143,
C6orf118, CADM3-AS1, CAMK4, CAND1.11, CCND3, CCSER1, CDK8, CFAP99, CHCHD5, CKAP2L, CLEC14A, CNOT6, COBLL1, COL22A1, COX6CP6, CRIPTO, CRTC1, CSMD1, CYCSP30, DAB1, DHRS7C, DLGAP1, DST, E2F3P2, EBF1,
EEF1A1P22, EIF3LP1, ENSAP2, EXOG, FAM169BP, FARP1, FECHP1, FGF14, FLJ36777, FLJ45079, FNDC1, FPGT-TNNI3K, FRAS1, FRMD1, FRY, FTO, GAD2, GALNTL6, GAPDHP21, GCSAML, GFPT2, GLRA3, GNAS, GNPATP, GPR39,
GPSM2, GTF3AP6, HAPSTR1, HECW2, HMGB1P5, HNRNPA1P31, HNRNPA1P56, HPGD, IGF2BP1, ILF2P2, INHBA, IRS2, ITPRID1, KALRN, KCND2, KIAA2012, KIF25, KRT3, KRT76, KRT8P1, LARP1BP1, LDLRAD4, LGALS1, LHFPL6, LINC00298,
LINC00426, LINC00618, LINC00635, LINC01267, LINC01533, LINC01539, LINC01550, LINC02877, LINC03042, LMO3, LMTK2, LMX1A, LNX1, LOC100507175, LOC101927330, LOC101927389, LOC101927592, LOC101927854, LOC101928551, LOC101929380, LOC101929563, LOC102724174, LOC642484, LOC727993, LOC729224,
LSM3, LYNX1, LYPD2, MAFF, MC4R, MEGF11, MICALL2, MIR2052, MIR4297, MIR4316, MIR4721, MIR548AP, MIR5702, MKLN1, MN1, MRPS16P1, MTND4P3, NACC2, NECTIN2, NELFCD, NEO1, NFATC1, NIN, NSUN2, NXT1P1,
NYAP2, OACYLP, OR10AH1P, OR51A8P, OR51F2, OR7E94P, PCAT4, PCAT5, PDCD6IP, PHKG1P1, PHLDB2, PI15, PLA2G6, PLCXD2, PLIN2, PLXNA4, PMEPA1, PRELID3BP1, PROM1, PTCHD4, PUS7P1, QKI, RANP7, RAP2B, RBAKDN,
RFTN2, RN7SKP10, RNA5SP400, RNA5SP472, RNF144A, RNF168, RPL13P14, RPL15P22, RPL21P69, RPL23AP68, RPL7P37, RPLP0P5, RPS15AP22, RPS20P22, RPS3AP49, RPS6P4, SCFD2, SEC11C, SEC16B, SHANK2, SILC1, SKP1P2, SLC20A1, SLC26A7, SLC2A10,
SLC39A10, SLF2, SMARCA2, SMIM31, SNORA70F, SORCS2, SOX11, SPAG9, SPRY2, SRP14-DT, STAG3L4, STK17B, SUGCT, TAPT1, TECRL, THRB, TMEM18, TNNI3K, TOB1-AS1, TOMM22P6, TUFM, UBE2L5, UBE4A, UBXN7-AS1, UNCX,
UQCRHP4, USP43, WDR72, ZBP1, ZFYVE28, ZNF343, ZNF90P3, ZWINT

Gene list: Body Fat Distribution
